# ZNF451 (zinc finger protein 451)

Organism: Homo sapiens
Source: ChEA3 tissue library, endocrine glands
Content: genes co-expressed with the factor in samples of this tissue

Co-expressed genes (300):
LTN1, TUT7, MKLN1, ZKSCAN8, GAPVD1, BAG4, ZBTB34, TAS2R46, SPDYE16, REV3L, PTAR1, TAS2R30, UBE4A, CTDSPL2, FRYL, CHD1, NPAT, ARHGAP5, RBM15, TET1, AKAP9, NUFIP2, PAXBP1, ZNF460, HOXA1,
ZBTB11, KLHL11, ZNF407, IFRD1, PTCD3, AL590235.1, SMG1P3, ZNF433, RLIM, LRRTM4, TOGARAM1, RLF, SMG1, RALGAPA1P1, ZNF12, RP11-393I2.2, FOXJ3, PUM1, ZNF44, ZNF430, PEAK1, SFT2D2, TYRO3P, ZNF805, SRPK2,
XRCC2, ZNF136, ZNF292, POLR3D, RP11-274B21.1, PPAT, REST, MTCYBP32, FNDC3B, PWWP2A, MROH9, ZNF124, RP4-814D15.1, CELF1, MTND4P32, LCORL, RASAL2, POU3F2, DDX6, INSYN2A, TNRC6A, NUP153, ZNF695, EYA3, ANKRD17,
ZNF644, QKI, RC3H1, HBS1L, MTND5P26, HMOX1, MYSM1, ZNF530, ADAM20, PPP1R12A, RRAGD, SCML1, RP11-225N10.3, B3GALT2, DDX18P1, PEX13, SOCS4, RAB8B, IL23R, ZNF317, UVRAG, UBXN7, HACD2, AP002962.1, RP11-1070B7.3,
LIN54, CTD-2540L5.9, AGFG1, E2F3, ZNF800, ZNF484, VMA21, PHB1P12, AC008072.1, PGAP1, GS1-124K5.12, USP37, TMEM38B, DYNAP, SAMD8, RP11-188C12.2, ZNF441, TNPO1, CTBP2P8, ZBTB1, BRWD3, RPS6KC1, AL136097.1, ANKHD1, VPS26C,
TPST1, DNTTIP2, SMG1P5, MIPOL1, FEM1C, EXOG, SEPTIN7P6, MIER1, ZNF562, TOPORS, RBM27, USPL1, KLHL15, COX6A1P2, ZCCHC8, CCNT1, NUP58, MORC4, BNIP2, STAG3, RCOR1, MBNL1, UBR4, RP11-767N6.2, SDCBP,
TAS2R18P, SBNO1, NOTCH2NLA, HMGB1P14, ATXN7, TFPI, VAPA, RBL1, STARD9, FRAT2, CEP295, LIN7C, AHR, KIAA1328, VIM2P, RP11-160A9.3, ABHD17B, H1-4, NEDD4, CBL, NOTCH2, ZNF700, ATP6V1A, SPAG9, BRWD1,
RAPGEF6, SKIL, CFAP69, CTD-3018O17.6, SLC39A14, CCDC83, MFAP3, XRCC3, ZBED6, RAD17P2, SLC19A2, CHD9, MTCO2P19, NCK1, GCNT7, RIF1, SAR1A, SRFBP1, SMCHD1, BRAF, MARK2P8, RHOQP1, ZNF680P1, UHRF2, ARHGAP12,
MAGEC2, FAM111B, TMPPE, CTD-2522E6.4, AC004980.7, MAPK6P3, MARCHF1, RP11-272L13.4, RP11-406H23.5, ZNF625, RPAP2, CTD-2017C7.3, NCR3LG1, RP11-16E23.4, MRPS30, GARRE1, CNTRL, IFI44L, FAM241A, RP11-288K12.1, RP11-75A9.3, MAGEA3, ZNF789, ZNF394, STRN3,
RP11-315D16.2, ZBTB10, DCP2, PTH2R, ARL5B, USP24, CBX5P1, RNGTT, BET1, ZNF627, LINS1, EIF4EP1, GPNMB, CPNE8, MAGEA12, PAQR3, RIMBP3C, RP11-950K24.2, TAF9, LSMEM1, INTS4P2, RP11-156P1.2, ZNF887P, ZNF782, MAGEA2,
VCPIP1, RP11-201O14.1, STRIP2, RP11-114M5.1, HBP1, SNRPCP4, AC018463.4, ACTG1P3, ZNF324, BLOC1S6, CLCN5, LINC02898, ATG14, CD160, AL109923.1, MORC3, CCDC18, NEU1, LAMP2, CRYZP1, HIF1A, CSAG1, RP11-420A21.1, SHOX2, ZNF654,
GNA13, ZNF17, TMPRSS15, WDR49, SRP54, SAMD11P1, SEC24A, AC004980.10, RP11-157K17.5, ADCY10, AMD1, RP11-192M23.1, MOB1A, BP-21201H5.1, CTB-152G17.5, ZNF844, ALKBH1, FHIP1A, ZNF35, ATP5PDP4, RP11-802O23.4, PDE12, TET2, LPIN2, ASH1L
